Organism: Escherichia coli K-12
Source: Gene Ontology annotations
Aspect: biological process
Evidence codes: IDA direct assay

Genes annotated directly (1):
- ytfE: acts upstream of or within, IDA PMID:24740378

GO term: iron incorporation into metallo-sulfur cluster
The incorporation of iron into a metallo-sulfur cluster.
Identifier: GO:0018283
Synonyms: iron incorporation into metallo-sulphur cluster
Parent terms: is a iron-sulfur cluster assembly; is a metal incorporation into metallo-sulfur cluster
